Phenotype: increased mouth size
Species: Mus musculus
Database: Mouse Genome Informatics, Mammalian Phenotype annotations of single-gene genotypes
Description: abnormally increased size of the mouth
Identifier: MP:0009881
Synonyms: enlarged mouth; large mouth; macrostomia
Parent terms: is a abnormal mouth size

Genes whose perturbation gives this phenotype (1):
- Cilk1 (ciliogenesis associated kinase 1): Cilk1<tm1.1Zfu>/Cilk1<tm1.1Zfu> PMID:29098359
